GO term: tryptophan-tRNA ligase activity
Species: Sus scrofa
Database: Gene Ontology annotations
Description: Catalysis of the reaction: ATP + L-tryptophan + tRNA(Trp) = AMP + diphosphate + L-tryptophanyl-tRNA(Trp).
Identifier: GO:0004830
Synonyms: tryptophanyl-tRNA synthetase activity
Parent terms: is a aminoacyl-tRNA ligase activity
Aspect: molecular function
Evidence codes: IBA biological aspect of ancestor; IEA electronic annotation

Genes annotated directly (2):
- WARS1 (tryptophanyl-tRNA synthetase 1): enables, IEA
- WARS2 (tryptophanyl tRNA synthetase 2, mitochondrial): enables, IEA; IBA
